Organism: Homo sapiens
Source: Enrichr library Rummagene kinases
Set type: gene sets mined from supplementary tables of open-access papers
Resource: https://rummagene.com/

Genes (47):
- MYBL2 (MYB proto-oncogene like 2)
- KRT9 (keratin 9)
- KIF4B (kinesin family member 4B)
- SPC24 (SPC24 component of NDC80 kinetochore complex)
- HMMR (hyaluronan mediated motility receptor)
- CCK (cholecystokinin)
- LY6G6D (lymphocyte antigen 6 family member G6D)
- IGSF1 (immunoglobulin superfamily member 1)
- KIF4A (kinesin family member 4A)
- RRM2 (ribonucleotide reductase regulatory subunit M2)
- PPP1R1A (protein phosphatase 1 regulatory inhibitor subunit 1A)
- TBX22 (T-box transcription factor 22)
- EPHA10 (EPH receptor A10)
- PLK1 (polo like kinase 1)
- SPC25 (SPC25 component of NDC80 kinetochore complex)
- NECAB1 (N-terminal EF-hand calcium binding protein 1)
- PENK (proenkephalin)
- BIRC5 (baculoviral IAP repeat containing 5)
- RND2 (Rho family GTPase 2)
- HOXC6 (homeobox C6)
- EPHB1 (EPH receptor B1)
- ACP7 (acid phosphatase 7, tartrate resistant (putative))
- EDN3 (endothelin 3)
- MKI67 (marker of proliferation Ki-67)
- BUB1B (BUB1 mitotic checkpoint serine/threonine kinase B)
- OPTC (opticin)
- MXD3 (MAX dimerization protein 3)
- CDKN2A (cyclin dependent kinase inhibitor 2A)
- DLGAP5 (DLG associated protein 5)
- TNMD (tenomodulin)
- VIT (vitrin)
- LGI3 (leucine rich repeat LGI family member 3)
- ESPL1 (extra spindle pole bodies like 1, separase)
- CPNE6 (copine 6)
- PCSK2 (proprotein convertase subtilisin/kexin type 2)
- CDC20 (cell division cycle 20)
- AURKB (aurora kinase B)
- PLAAT5 (phospholipase A and acyltransferase 5)
- GALNT9 (polypeptide N-acetylgalactosaminyltransferase 9)
- ADRA1D (adrenoceptor alpha 1D)
- EZH2 (enhancer of zeste 2 polycomb repressive complex 2 subunit)
- CENPM (centromere protein M)
- KANK4 (KN motif and ankyrin repeat domains 4)
- SLC5A8 (solute carrier family 5 member 8)
- RBFOX3 (RNA binding fox-1 homolog 3)
- CCBE1 (collagen and calcium binding EGF domains 1)
- KIF18B (kinesin family member 18B)

Set: PMC9045651-Table3.XLS-47 candidate-MELK MELK
Study: PMC9045651
